Gene list: POLR2A K562 hg19 (part 3 of 3)
Species: Homo sapiens
Database: Enrichr library ENCODE TF ChIP-seq 2015
Set type: target genes near binding peaks of a transcription factor in ChIP experiments
Resource: http://genome.ucsc.edu/ENCODE/downloads.html

Genes, continued:
RPA2 SSRP1 NUP214 INPP5E HPRT1 ADD1 RCOR1 IPO13 GNA13 FYRD1 MTHFD1L OAS3 TMPO MAP3K11 ZNF451 HACD3 UQCRQ NEK9 RMC1 LOC100128191 APEH UBXN2A GNA12 TBC1D31 CCDC191
MAGOHB DNAJB9 FBXO44 FAM117A LOC100630923 MYO19 ZNF57 XXYLT1 IDI1 ZNF813 LOC100505854 PMAIP1 OPN3 ALKBH2 CRABP2 TUFM EOLA2 SOAT1 ADAMTS6 LSM3 EEF1B2 RBBP6 COX6B1 HELQ POLR3H
NDUFS1 DLGAP5 TMEM183A MYO1C SP3 H2BC13 BUD31 RSBN1 SNRPB2 RRAGA SLC39A11 TIMM10B MAP1LC3B2 MIR429 DHCR7 SMC4 TMEM161A LDHA KARS1 GET1 SPRED2 MRPS28 TRIM14 ZMPSTE24 RPRD1A
YKT6 TAF1C ACTR10 LINC00235 HILPDA SLC19A2 SERP1 INPP4A AGBL2 SEC11A RUVBL1 PLIN2 ABCB10 SLC68A1 MZT2B PSMD6 KLHL42 GPHA2 AKAP17A OSBPL6 TTPAL GABARAPL2 LOC401052 LOC641298 WBP2
POLG MAGEA1 PRKAG1 NTAN1 MIR4252 RFX3 ATE1 GNB4 RPS26 ATP5PD MARS1 MRNIP FBXL12 RFC2 RAP1GAP AMZ2 PHF19 SLC52A2 ABCA5 MTERF1 MIRLET7B SLC16A1 TPR UBE2H SLC25A11
MIR4449 RCAN3AS MED31 SERPINB9 USP14 SF1 SUN2 NDUFS5 PTAR1 PML UROD PPME1 SLC2A13 KHDC1 KDM4D PTPN9 FMC1 MRPL57 LOC440434 NCOA7 STK26 YJU2B COP1 BAG4 FASTKD3
RBM22 PTK2B HYKK GORASP1 SAR1A ZWINT CTSF TLE3 ZC3H13 MIEF1 INTS6 GART DCAF11 OIP5 MRPL21 SND1 CPNE2 WASHC5 C17orf107 LOC100287765 PTPN1 MYCBP ATP6V0A2 CDC23 MIR1233-1
CDKL3 ZNF697 NAPB RMND5A NADK2 ZDHHC9 ALDH5A1 SLC26A6 DOCK2 GOSR1 ZER1 GFM2 PDE12 FAM86HP HSD11B2 CD3G PRMT2IP UBE3C MTG2 PCBP1-AS1 AHNAK2 SPC25 PRPSAP2 S1PR2 ZNF30
OLMALINC NINJ1 CIRSR HLCS ZNF628 ERCC6 CHMP1B LCORL SNORD86 CDR2L ZNF367 LOC401980 CAND2 EZR LOC285501 TMSB10 DHDH LOC92249 FBXO24 SS18 POM121C SHTN1 NUP98 CASP2 STAT2
SLC25A33 INTS8 MIR21 HOXC9 PHF6 PPP1R3E CD33 ARHGEF40 MALSU1 TRIM46 RAD21-AS1 PRR14L MOGS PRKAB2 EIF2S3 VAMP1 HS2ST1 WTAP ARMC3 GSR ZNF394 VPS11 FNBP1 ATL3 C10orf71
MIER1 NLE1 HJURP POU3F1 DCP2 ZNF761 MRPS24 PLAGL2 SPATA7 CAPZA2 MAN2A1 ETFA PEMT GNAL RICTOR FNDC11 ST3GAL1 H2BC21 ADARB1 LETM2 RAD1 GNPNAT1 LOC151534 AGO1 KAT2A
TMEM107 PTPN7 ZNF668 VASN PAPSS1 ATP2C1 CHST11 ANKRD13A LOC100128098 NMD3 ZNF484 LMAN2L P2RY1 OSBPL2 CFAP418 MRPS14 HMGB2 FMNL3 TRAPPC10 NGRN PRELID2 DGCR8 PLEKHM3 PSMD4 CROT
CCDC169 MTERF2 EXOSC1 MEAF6 HARS2 ZBTB6 NFYB CIAO2B ZNF749 ILKAP DESI1 CES2 MOB1A CHIC2 TJAP1 RNASET2 ARRDC4 CCDC80 SRM PSPC1 HECA NVL ZRANB3 TBC1D15 DCLRE1C
MRPL9 PSME4 CEP76 ERLN NANOS1 TSC22D4 FLCN XPNPEP1 EGLN2 TTC3 GTPBP8 ELK3 ATG101 LOC284385 ATP5MC1 CEP41 MECR SRSF2 USP1 MRM1 DMC1 FIGNL1 DNAJA2 FDPS KLHDC1
FTCD ZNF547 ZBTB3 TMEM217 RBBP5 KLHL5 SPPL3 SMG1 ZMAT5 TLN1 UBE2D1 LRCH3 GADD45B XPC MRTFB TXNDC11 RRM2 METTL13 CHERP OARD1 EXOSC8 CKAP2 GDAP2 CENPE NDUFB7
HSD3B7 ZNF227 RAB8B NANP GPBP1 ZNF18 C1orf53 RASL10B SNHG32 PAX6-AS1 GSS SDE2 TRAK2 CALN1 S100Z CTDSPL2 SRP72 LEMD2 AFDN-DT ZNF142 MPV17 DHX8 BBLN ZNF441 C11orf71
PARP3 LOC100507424 DYNLL2 GTF3C5 TMEM179B NECAP1 REL-DT PTDSS1 LLPH YIPF4 MNX1-AS1 BDH2 ANO9 OCIAD1 FBXL17 WASHC4 LYRM4 RPN2 STARD4 NHLH1 CRTAP LRRC8B LOC150197 KIAA1586 WFDC3
DSTYK PSMG3 GXYLT1 NLN CDKN1B WDR48 MMACHC ZNF143 NRAS POLR2J4 SMCO1 COL8A2 DDX47 PTGDR2 NDUFB6 PRPF38A ABHD12 MRPL52 CDC25C EMP3 TECR MMUT CCT3 NET1 CPEB3
EID2 MAPK1 NDUFAF2 TMEM273 MTCP1 CTSH POC1A FZD4 DGKD CLCN3 FAM24B ZNF264 FBXW9 FBL BOLA3-DT MYO9A RAB18 B3GNT3 PYCR3 ATRN ENTPD3-AS1 RER1 GRK4 PPP4R3A METTL25
FANCM CACNB1 GPRC5B TXNRD2 SIRT5 NOC4L PDZD8 TAF10 MAP7D1 CSAG1 EIF3D POLE2 P4HA2 EEF1G LOC96610 GMFG R3HDM1 TCEA1 KPNB1 WBP4 PIGL KBTBD6 ZNF473 AZIN2 TPP1
RTCB CCNE1 ARL2BP OTUD7B THOC7 EAPP C2CD5 COXFA4 IGF2BP3 AQP8 COQ5 RNF24 UTP18 RLF SMYD3 INPP5B CCDC25 PCCB FBXO33 PLEKHM2 WASHC2C H2AC11 ZC3H10 TMEM184C ZNF620
PRMT9 CRELD1 SEC23A UBA52 LOC729234 DUSP14 XPO7 PPP1R42 CENPO USE1 BLOC1S6 GTF2F2 PRPF18 TES NOD1 ILF2 SKIC3 MOB4 CRADD LOC400752 IQCE IMPDH2 SUGT1P1 OR51I2 LOC100507564
DCAF10 MRI1 C6orf52 KCTD10 RAB3GAP2 TADA2A MAP3K20 POLR2I SCAND1 HEPH ANKS6 CXXC5 PEX12 NOL10 BMPR2 GBF1 ZNF765 AURKB BUD23 B3GNT2 SLF1 NEU3 LOC100507173 WDR5 STAG3L2
TXLNG NSUN5P1 MAPK14 SDF4 NUDT9 SYNE4 DIS3L2 MSL3B MIR320A SNX17 ZNF540 LRRIQ3 RIC8A ANAPC1 NBEAL2 GAD1 TSLIG2 RHOB N4BP3 MTIF2 FAM120C ZNF416 LRP10 UGDH CCDC102B
MRM3 RBM4B CD2BP2 JPX MTHFD1 LOC283104 RABL3 DTWD1 PLK1 LINC00221 LRIG2 ESCO2 ANAPC11 DIDO1 ZNF33B TCTA NUDT1 CHKA MRPL20 COX7A2L PCYOX1L HPS6 ECD CCDC15 ZNF593
BLOC1S4 CD40 NFKBIL1 METTL4 CREBL2 CHRM4 CCDC43 BZW2 SEH1L CTNNA1 LOC100133612 CERT1 RGS5 TMEM8B DUS2 TMEM242 NIBAN3 IL4I1 PAXBP1 RAB11FIP1 RPF2 IFITM2 PIGV PACRGL EAF1
NOC3L NKX3-2 RLIM ZNF510 ACAD11 FAM24B-CUZD1 EFNA3 DNAAF10 MMP11 SUCLA2 GDI2 TIMM29 CCDC71L SURF2 DDX59 CEP20 DUSP11 CELA2A CCDC28A SECTM1 ZNF160 SKIDA1 LOC645212 PTTG1IP HDAC2
LOC440600 PI4KB TMEM67 PITHD1 SLC39A1 HNMT AMN1 POLL ZNF37A TBX6 BAIAP2 LOC283922 RPS6KB1 PPP1R13L NMRAL2P BBS2 RNASEH2A PIAS1 SHC1 C16orf95 DCAF5 TFG BCAT2 HAUS5 DNAAF11
OXNAD1 GPSM2 TDRKH RPS6KC1 LTBP1 FSD1L STMP1 SEC23IP MYORG NIBAN2 HNRNPA3 DICER1 PAXIP1 ZNF775 LNPK CASC3 APIP SF3A1 PDIA6 HAUS2 ANXA1 MELTF PVT1 OSBPL11 IQGAP2
MCM10 KLF4 GSTK1 PCMTD1 FBXW11 POLE4 MZT1 RPL30 CPOX PHC3 SLC25A10 NAA16 BIN3 ANAPC10 SNU13 MIR3178 PISD CUL2 ERP44 DRC9 MIR639 BNIP1 OGFR TMEM184B ECI2
MTERF3 PLEKHB1 ESS2 TRMT10C INKA1 C9orf85 MRPL43 TBC1D13 BACC1 EIF5B GTF2I HINT1 CSPP1 MMAB CTSB GPATCH2L RPL5 MTHFR PPP3CA-DT EPB41L5 OXSM ZNF420 PPP3CA PTPN11 IFNAR2
KTN1-AS1 POFUT4 FBXO38 FHIP2B ECH1 ULK3 RUFY1 ATP6V1G1 ACTR3C ZNF14 LOC149837 CBX3P2 LOC100292680 CPSF4 U2SURP DMTF1 TXNIP NCOA6 TMEM37 PLBD2 DNAJC28 TWF2 ZMYND8 MAFG-AS1 GPX4
ZNF280B APPBP2 ZNF621 MAPK1IP1L EDC4 FOS ZNF582 GNPTG SELENOI MKI67 UCA1 THEMIS2 RPL31 CMTM1 CREB3L4 ARHGAP4 C3orf52 SPMIP4 MCM2 ZRSR2 DGCR2 MCF2L2 RBM10 LOC374443 ZNF253
PSMC3IP ATXN7L1 THUMPD3 GMPPB TMED5 UBE2J1 TYW2 CCDC159 SGTA DENND1A MAN2C1 SEC16A CIDECP1 ZNF415 TMSB4X STN1 BRMS1 CSRP2 SDSL WDR4 GOT1 HSDL2 ZNF239 DUSP3 OAZ2
MYO1F ZNF213 TRAPPC13 LOC254128 PHF13 SLC9A1 HEXB NFIL3 PABIR2 RBM4 MAGT1 STRADB CSNK1A1P1 REV3L DYSF RPS6KB2 MRPL15 RCL1 MLF1 MICOS10-NBL1 TBC1D16 ASXL2 C8orf76 LOC401109 PJVK
SLC71A2 ZSCAN9 ERCC6L TP53RK ACTR2 ANKRD31 GTF2B RIF1 LRRC58 DAGLB TMCO4 KDM5C DNAI4 CXCR4 UCK1 STIMATE-MUSTN1 CCDC102A RCE1 SMC6 PUS1 LOC100130880 TBC1D2 PSMC1 APEX2 SNHG6
TXNDC16 WDR91 CEP120 MIR22 AHSP CTSC HAT1 ZNF17 ZFAND6 TBCEL GIN1 SMARCD2 MRPS34 UBR2 MANF RAP1GDS1 CEBPA PLD1 ATP5IF1 DCUN1D1 HIRA RPS6KA1 TAF7 SH3GL1 TMEM203
KLHDC4 ZNF165 SLC25A1 RAB26 YJU2 LTK D2HGDH SLC25A13 PIM3 ABHD2 ABHD5 MTA1 FBXO5 ZNF445 FOSL2 EIF5A2 RNF11 XRCC6 BCCIP WDR47 MBOAT1 GINS2 ZNF79 TUFT1 IFI6
DLG4 FAM168B ZNF321P DDX6 ATP5MF-PTCD1 TMEM39B EARS2 TTLL13 LMAN2 SLC39A8 LOC100289561 SLC35F6 SKA1 RBSN SNRNP48 GALNT4 G2E3 LOC728190 PSMA7 CAPG TYMSOS VPS33B C6orf147 STON2 KLHL28
CDC37L1 TGIF2-RAB5IF FRMD8 PWP1 PAN2 AP5M1 RAB10 RBM15 DELE1 RAB13 PPP2R2A NUP50 RCSD1 UBR5 ASIC4 PSAP BFAR RELT TKT SMC5 PLCB2 HNRNPH3 B4GALT3 SEMA7A LOC100506305
MRPS18A ABRAXAS1 SAP30L ZNF70 YME1L1 IL18 PABIR1 MSL1 RHBDF1 FAM181B DNLZ RBM27 FBXO4 SPDYC FYCO1 BMI1 DUSP13B ALKBH5 ORAI3 EIF3I ATAD3A PGRMC2 WRNIP1 SIX1 TTC5
DQX1 AFDN CHD2 SNRNP27 ARL16 MINDY3 PSMG3-AS1 C22orf23 CDCA5 POC5 RBAK PSKH1 MXD1 GDA FAM162A FAXDC2 WDR24 RMND1 THRAP3 CLK1 TESMIN SLC29A3 ZNF197 UPF3B NCBP3
DBNDD2 NEDD4 LMAN1 LINC00115 SYCP2L HYOU1 ST13 JRKL TMEM168 BECN1 ARHGDIA PRDM10-DT HPF1 ZNF324 SUPT20H WWOX STRIP2 NSDHL DHX30 ZNF442 GTF2H2C HELZ DNASE1 NCAPG FBXO22
ATF2 MCOLN1 TMED7 TSHZ1 ZNF271P TM7SF2 THAP4 USB1 TRA2A FBXO21 ST6GALNAC1 THAP7-AS1 PPA1 DMAP1 PDLIM1 HTATIP2 KAT6A CENPU RECQL4 IFT70B CDK2 CENPH CLIP1 CHMP5 TMEM43
PRPF39 GOLM2 EXOSC2 CMC2 PSMD9 LOC399815 TMEM223 ARID1A SYNJ2 PRC1 PCYT2 FAU SIK1 KLHL7 AK9 ACBD4 POLR2H LOC283867 BCL2L11 NFYA DPM1 SLC38A7 CEP55 YTHDF3 ALKBH1
ESR2 CBX1 OBSL1 OSTF1 ITPKC ZNF826P IDH3G CNPY4 FRG1 CCRL2 FIZ1 CUL1 RTF2 NSMAF KCNN3 DENND5A PAK1 AIP SCP2 GEMIN4 PUM3 COPG1 BTF3L4 LOC100130987 LRRC8A
LONP2 PPP1R14C PHLDA2 ALDOC RWDD3 ESRRA PRELID3A CLPB C3AR1 P4HA1 NAT14 TCF7L2 SKA2 PPP2R3C LOC100630918 PIGA SPINK4 ECHS1 H1-10 CHID1 THYN1 ATAD2 NR0B2 ZNF343 MXRA7
RNF39 LOC151174 SZRD1 WDCP LOC152217 ID1 OSTC UBE2S GTSE1-DT JPT1 TRIM25 SCAND2P PPP1R3C CD46 SRD5A3 FBXO32 CILK1 GPAM RCAN3 TM9SF2 LOC340544 HMGN2 FKBP1A-SDCBP2 ZNF266 SELENOM
AZI2 MIR22HG LOC150776 NHERF1 POLR1H PRPF4 ACTR5 FAM53A COMMD6 MRPL40 CYBC1 RPL39 BACH2 RNF111 SYNM ZEB1-AS1 PI4K2A KANSL2 IFT38 MIS18A TRIR METTL2A RANBP2 LOC200261 LIN7C
RECQL5 ERMARD SUMO3 TCF25 PSMB7 PCMTD2 AURKA CARHSP1 RAD23B ALG2 SMPD1 H2AZ2 SH3BGR FAM8A1 TM7SF3 PTER BRWD1-AS1 LOC440028 USP24 NUP155 JTB TRIAP1 DNTTIP2 TSPYL4 LAMP3
LOC283335 RPL27 TARBP2 EIF3B PLIN5 PAK6 RAB32 CRYZL1 CASP3 ORMDL2 TRIB1 ZNF212 MAMSTR FZD3 BCL10 MTRR CHTOP PLEKHA8P1 EIF2B1 STXBP1 CBLL1 NOP58 MRPL28 FGF14-IT1 SRFBP1
MRE11 PAPOLA SLC19A1 GZMM GGPS1 PIGX GOLGA8A SHLD1 ACOT13 ARHGAP27 NUP93 YTHDF2 AURKAIP1 AP2A2 CHRNA5 NUMA1 RTN3 VGF UROS EPN1 NOSIP ZNF845 SPIRE1 ZMYM1 MIR548J
DCAF12 DSN1 SMIM15 GAR1 LOC100506866 CDKAL1 ZNF629 FOXA3 ASB3 FDXACB1 MSANTD2 HJV DNAJC25-GNG10 EIPR1 PPP1R21 GUSB PRICKLE3 DUSP1 ZNF726 CEBPZ NSL1 KLK13 MIR4784 ZNF395 ANKRD18B
NUDT2 ADM2 TMX1 LOC441666 OST4 BLTP3A PLSCR3 NEURL2 ACAP2 PHB1 ZDHHC13 CLPX SMIM26 LRIF1 TYW1B STEAP1 CUL5 C7orf25 SORD TEC NOP53 NAA38 HMCES HIVEP1 CCDC34
GTF2H2C_2 AKAP13 TAF5L CRLF3 FERRY3 KDM1A LOC100134229 COMTD1 UBN2 BSDC1 HSPA5 PDS5B NANS NRN1L CC2D1B STAT6 BLOC1S5 SKIC8 CCT6A2P PYCR2 POLQ ST8SIA4 LATS1 SEC22A PIP4K2A
DDX39A PPIE SRPK1 CYB5R3 N4BP2 ZBTB34 LOC729176 TRAFD1 IL6ST MIR642B LOC728743 NPHP3-AS1 GMPPA PTPA PSIP1 CPAP MASTL DTL LOC100499484 NBN C14orf119 SPRYD4 TSPAN17 SMPD2 ZNF148
USP46 PIGN PKIG USP4 POFUT3 KIF9 LOC440944 ITPR3 SEPTIN2 KBTBD4 TOR1B MCEE OGFOD1 ST7-AS1 CCT6A3P CGRRF1 BCKDHB MCUR1 C1orf50 NDUFA11 PFKP CCNG2 NCBP2 TUBA4A OAT
CEP83 MIR1205 CSNK1G1 IMPA1 DNAJC13 ZC3H7B TMEM65 SERPINB1 OSBPL3 MIX23 GCDH ACAD10 MRPL46 ZNF559-ZNF177 EDEM1 NUDT21 TCP1 DBNL AP1S2 S100A16 LOC652276 PKD1 SCARNA16 EIF2AK2 LOC253039
ALPK1 SNORD48 PRSS41 MIR589 ARL4D INPP5D LAMA5 GNPDA1 POMZP3 LLGL1 BRPF1 ZDHHC7 HELLS RNF6 GET4 LOC643770 RHNO1 THSD1P1 VPS29 CLTA ZNF585B HSP90B1 RNF123 ZNF354A EBP
CLINT1 LENEP DRG2 IFT74 YBEY MICALL1 TRAPPC3 POLR3D PPIH TARS3 MIMS1 SNX24 VAMP2 CDAN1 PDIA5 PLAAT3 RTL8A FAF2 RPL18 RAB11A MTFR1 APOOL SNORD10 TSTD2 PPP1R12B
SMG9 USP21 TMEM53 STRN3 TMEM14B MIR25 PSMA3-AS1 CCNK BBS7 CDCA2 LENG1 OVCA2 HOXB9 STAMBP ASF1B PECR FBXO42 SAT1 COPA PHKA1 DNAAF19 RBM23 WDR55 PGAP2 NAA20
BMS1 CKS2 CWC25 MIR3186 SNORA80E SMIM7 CPEB4 SPAG8 MAD2L1BP QSER1 JUN PIK3CA MRFAP1L1 AMZ2P1 SPICE1 CCNQ METTL6 RNFT1 ING3 BCKDK RINT1 ABCF2 NDUFA12 VTN PPARD
TAF2 GBGT1 IRAK1BP1 GPR160 HEXA-AS1 CBLB LOC728730 TINF2 LINC02693 TMEM59 KLHL24 DENND10P1 RAB5IF TMEM147 FEM1C FRS2 ZFYVE9 CISD2 KIF16B SP100 ZDHHC4 WASHC2A RNF10 MCU DYRK2
LRP11 SNORD117 STAM CCDC9 CCDC169-SOHLH2 COX4I1 NRROS LOC401588 CD276 DUSP22 SLC9B1 TMEM177 TBP IL17RA LOC100506804 KDELR2 CDKN2AIP LMTK2 ELAC2 BEND3 KDM4C COPB2 UNG KIFC3 RNF139
PLCL1 DNAJB5 TET2 TMX3 SPAG5 ADPRM MOCS2 GOSR2 KLHL26 SPATC1L SUCLG1 ZNF180 MTIF3 SENP6 CCS DEDD2 ZNF488 DHRS12 C19orf47 PTMA MYBPHL LOC387723 PI4K2B TEX261 SLC35E3
LOC84989 PLCXD1 KLF15 SKP2 ROCK2 SMAP1 NDFIP1 NPHP1 KLF10 TXNRD3 TFIP11 TMEM128 CHD6 GPHRB SCML2 ZFP36L2 CAMK2D MYBBP1A RAB5C NDUFB5 SNRPG SUV39H1 PHLPP1 RBM7 ARL2
COQ10A MED24 NDUFAF5 ADPRS GAL3ST4 RPL19 BCR ATXN1L SNORD54 TPP2 EIF1AX MMADHC ARRDC2 RPRD1B DYNLL1 CPQ LOC440288 VPS72 MBD1 CNOT1 ACSL3 ZC3H6 KLHDC10 MRPL2 HOXB6
PALMD MXD4 ANKRD26 CST3 LSM10 SYAP1 GADD45A GDI1 CNOT9 NSMCE1 NUF2 CUL9 HMX3 GK KATNAL1 DHDDS CAND1 CRYBB2P1 TTI1 CYB5R2 DUSP23 ZNF646 AARSD1 DYNLT3 MCM8
ARL2-SNX15 PHRF1 ZDHHC6 YIPF2 ATXN7L3B HINT3 PLCG1 UBL7 IARS2 SLC66A1 GTF3C4 KPNA1 NKTR LOC100506233 UBE3B KLHL22 SFT2D3 ZNF717 LOC100652739 SPCS3 GRPEL2 CDKN1C TMEM167A KIF9-AS1 HNRNPH1
CKMT1A THNSL1 CHAMP1 SRSF6 RECQL RAB5A LOC728066 ELP6 SRP19 LPIN3 ZDHHC20 TIMM17A UBA6-DT SMAD4 ZSCAN25 DMXL2 PYCR1 NDC80 GSTO2 SENP7 KIF3A PRDX5 FLJ33065 PGRMC1 ZC2HC1C
DDX20 FAM220A CSTF3 RALGAPA1 GBA1LP H2BC18 STAG3L4 MIR4688 ZNF322 ACOX3 TOR3A PLD2 INTS13 EHHADH LOC100289341 IFT70A RPL23A HGSNAT FIG4 FABP5P3 GPN2 RPP25L LRBA ZKSCAN1 APBB3
USP39 DPY19L4 ST3GAL3 LOC100190939 ARF5 TNFAIP3 TENT4B HMGCR GLRX5 EMC1 ORMDL1 MFSD1 CD55 BCAS3 TRMT10B VAMP3 FAM241B PSD4 ERCC1 BMP8A PCNP CFAP126 DIXDC1 CCDC142 PEDS1
STIL IGHMBP2 ZNF3 YAE1 GMEB2 AP4S1 CASC2 KLHL21 SACK1A RAC2 CCDC12 PCED1A CCDC71 PLXNA3 ATP5F1E MEIS3 COPS2 CRTC2 RRP1 RBM8A LMLN ULBP2 HSD17B7P2 ATG9A ZNF689
MXI1 COMMD2 SNRK SNX10 FAM227B ZC3H7A TIGD4 ALKBH8 NEU1 SNRPA1 IDH2 METTL22 MIR4422 PARP10 HACE1 LAMP2 ZNF493 POLD1 NGDN DHX37 NDUFS6 ATRIP UBE2W PODNL1 ISG20
ENGASE SKA3 SH2D2A MTRF1L RHPN2 TGIF2 ABCA7 GABPB1 NAGK FASTKD5 PSME3 ACAD9 MIR4736 EFNA4 GPS1 C14orf93 PTRHD1 EIF4EBP1 TNFSF9 ICAM1 CNTN5 BRIP1 SNORD59B DGKQ GABPB2
PRKRIP1 NOCT GLOD4 ANO8 ECHDC1 BARD1 LOC646762 TNFRSF10A EXTL2 ZNF746 THRB CAGE1 KDM6A CSTF2 CIMIP2A IER5L HNRNPLL RFXAP ZNF687 PDLIM5 AMFR LOC100131089 COQ8A NUAK2 TECPR2
ATP7A MARCHF3 GRHPR ZYX MIR593 AAMP MIR4519 TPD52L1 FKBP5 PPM1G ME1 ZNF528 ELP5 MT2A SAMD4B PVR MIR3652 DCUN1D2 LAMTOR4 NOP2 LOC375190 CRSP8P PTPN22 TVP23B USO1
ETV5 MFSD6 ZNF425 MBNL1 TRAPPC14 CXCL2 MIR1307 GOLGA2 MIR4470 RMI1 YIF1B FRYL PTPN4 LRRC8C-DT MIR3180-5 RPRD2 HRC SEPTIN7 DLD POP1 UBAP2 NPC1 PRPF40A TMEM150B PAQR4
DDX24 BPHL CHD4 LRG1 SLC2A4 RRP36 MBD5 MGST3 PCYT1A CEP78 NAPEPLD TATDN3 FKTN MIR3615 ERBB2 NSUN5 TNRC6A ENO1 CCND2 DSCR8 DUSP5 SLC30A9 LOC645513 CEP57L1 ANTKMT
SPRTN SAFB2 MYL12A LOC728739 KLC4 PPP1R12A CIAO1 OXR1 MIR3655 CDK5RAP2 FN3K CCDC69 C6orf120 WRAP53 YWHAQ COMMD8 OPA3 SLC43A2 SLC10A3 LNPEP USP22 COPG2 ZNF169 KDM3A ARFRP1
PRMT2 DNAJC9 ADAM17 TMEM101 ZNF234 RASSF1 LOC388553 ZCCHC9 YY1AP1 NHP2 RBM33 TOPBP1 RUSC2 SARAF IL2RG C11ORF48 C19orf53 GTF3C2 SRP9 POLD2 RBM42 CRYAB CKB SNORA9 PARL
PMVK OGG1 QRICH1 DYNLT1 ZNF263 MBLAC1 SLC25A24 ZNF502 LOC647323 FKBP1A CEP85L IL17RB MRPS23 CD151 TMEM87A GADD45GIP1 RTN4IP1 FAM20B TMEM54 INTS1 HAUS6 TPI1P2 NT5DC2 ARMH3 CENPQ
PJA2 FAM156A SNX1 DHTKD1 PABPC4 CRYL1 STX5 SPATA4 SLC25A15 RIMOC1 TPCN2 SPATA20 TMEM129 KCNJ14 HMGN5 REL UBR1 OGDH SOD2 RTL8C ACO1 TLE4 HMGCS1 PRPF6 GATA2
MYL4 RPL7 CEP350 SWT1 LOC654342 MIR3175 IMP3 XK ITPR2 DONSON SEC22B ERLIN1 NLRP2 TAB1 ZNF778 VPS26A TSNAX-DISC1 TRAPPC8 MCTS2 TEP1 PXT1 AAR2 SFSWAP LOC338799 SCRN2
KIF22 UVSSA GLRA1 CIMAP1B ZNF254 SUDS3 CDC7 DCPH1 AKR1A1 NFE2L2 LTN1 PDCD2L MDN1 CEP85 APOM BTBD19 SDC4 LOC100505894 KHDRBS1 RBCK1 TEX10 TKFC CAMKMT LOC100506746 TOMM7
SCAMP1 WWP2 EIF3M ENKUR MRPL27 TNIK PEX13 MRPL30 CYFIP1 HSCB HELB SYPL1 TFCP2L1 NT5C3A CD274 SPATA33 NOL9 CINP ACIN1 HSPA4L IST1 DEPDC1B LOC93622 KBTBD3 RBM34
COMT STAT3 CRACR2B THAP2 DVL3 KPNA5 CKLF GMDS STUB1 INTS10 ROGDI RRP8 CASP8 ENPP3 CTDSP1 KCNE3 ZFHX2 SIKE1 TBC1D23 ZNF561 PHACTR4 C1orf74 TNNT1 CITED2 ZNF300
CDC27 CD68 MAK MIR4751 SORT1 RSPH3 ARRB2 ZNF557 WIPI2 FAM13A NOLC1 FAM218A INAFM1 MIR3928 LOC730101 TGS1 HEMK1 INTS5 NME1 RELCH MPHOSPH10 H19 CEP57 VBP1 GAN
TIMM8A CCDC47 PNPLA3 ZNF440 MRPL44 LOC285441 TOMM34 ZNF614 CDIPT SLC39A14 PRRC1 NLRX1 SUSD3 TAGLN ELP2 GTF2A1 SYNC FHIP2A RNF4 WDR83 PES1 NELFB GON7 GNB1 GARS1
ASH2L CDK11A AIFM1 UBXN10 TUBB3 PRIM1 YLPM1 NADSYN1 SETD1A NADK PAK4 PANX1 PAGE1 NRADDP XPO1 MRPL23-AS1 MANSC1 DRAP1 VEZT IER3 NAP1L4 TEX9 MED21 PPP2R5E DPP7
ATP6V0A1 KBTBD8 SLC33A1 AKAP11 ANKRD27 EPB42 POLR3C TIMM8B SLC22A20P CYBRD1 TUT1 SNX4 PTCD3 ZSWIM1 IDH3A RTRAF ANXA4 CNOT8 CFAP263 CDC42SE1 LINC00240 ZNF436-AS1 NKAPD1 NIBAN1 FXYD5
NT5M JMJD4 AUNIP OSBPL7 FKBP1B PPIL4 IQGAP1 IFI27 TEX22 CDPF1 SPOUT1 POLB SYNJ2BP-COX16 HIGD1A FAM120B TAF15 ABRAXAS2
